Rhodotorula mucilaginosa: curated Gene Ontology annotations
Source: UniProt-GOA
Evidence codes: ISS sequence or structural similarity

phenylalanine ammonia-lyase activity (molecular function, GO:0045548)
- PAL (Phenylalanine ammonia-lyase): enables, ISS

serine-type endopeptidase activity (molecular function, GO:0004252)
- Q32ZM1 (Subtilisin-like serine protease Rho m 2.0101): enables, ISS

proteolysis (biological process, GO:0006508)
- Q32ZM1: involved in, ISS
